MP_ABNORMAL_PLATELET_MORPHOLOGY
Mus musculus, MSigDB 2026.2.Mm, Mammalian Phenotype Ontology

any structural anomaly of blood plasma cells derived from megakaryocytes, which function to promote blood clotting

Exact source: MP:0004720

Members (615):
4930404H24Rik, 4931422A03Rik, 4933405L10Rik, Abca1, Abcb4, Abcc2, Abcg5, Abcg8, Abi3bp, Acbd5, Acmsd, Acsl4, Acsl5, Adamts13, Add1, Adora3, Agbl4, Agtr1a, Ahcyl1, Aif1, Akap8l, Alkbh8, Alox5, Ampd1, Ampd2,
Ank1, Ankrd28, Ankrd44, Anxa7, Aopep, Ap3b1, Ap3d1, Aqp12, Arhgap10, Arhgap21, Arhgap30, Arhgef2, Arhgef3, Arid4a, Arpc1b, Arrb1, Arvcf, Aspm, Asxl1, Atf2, Atg4b, Atosb, Atp13a3, Atp2a2, Atp4a,
Atp6v1d, Babam1, Bach2, Baiap2, Bak1, Baz1a, Bbs5, Bcl2l1, Bcl2l11, Bcl3, Bcorl1, Bin2, Bloc1s2, Bloc1s4, Bloc1s5, Bloc1s6, Bmal1, Bnip3l, Brcc3, Brip1, Btbd3, C1galt1, C2cd4b, C3, C9orf72,
Camkmt, Capza1, Capza2, Catip, Cavin3, Cbfb, Cbl, Cbx5, Cbx6, Ccdc198, Cct3, Cd300a, Cd47, Cd55b, Cdan1, Cdkn1c, Ceacam5, Ces2f, Cfh, Cfi, Chd2, Chrac1, Chsy3, Cisd1, Ckb,
Clcn1, Clec10a, Clec1b, Clec4g, Clic1, Clpp, Cnot6l, Cog6, Col4a5, Copg1, Coro1c, Cps1, Cpt1a, Crbn, Crlf3, Crppa, Ctnnbip1, Ctsa, Ctsg, Ctso, Ctsz, Cul4a, Cul9, Cxcl12, Cxcl17,
Cxcr1, Cxcr2, Cyba, Cyp19a1, Cyp27a1, D5Ertd579e, Dbn1, Dbndd2, Dcc, Dcun1d3, Defb14, Dhx9, Dkc1, Dmd, Dnpep, Dnttip1, Dock7, Dpp9, Dsg1b, Dtnbp1, Duoxa2, Dynlrb2, Edc3, Edem1, Eftud2,
Egr1, Ehmt1, Eif2a, Elmod1, Elovl5, Emcn, Entpd1, Ep300, Epas1, Erap1, Ercc5, Erg, Erln, Ermn, Ethe1, Etv4, Etv6, Evl, Faah, Fanca, Fancc, Fancd2, Fanci, Fbn1, Fbn2,
Fbxl19, Fbxl20, Fbxo25, Fbxo36, Fbxo42, Fbxo7, Fcer1g, Fech, Fer, Fgf2, Flt3, Fndc9, Fntb, Foxo3, Foxp3, Fsbp, Ftl1, Fundc2, Fyb1, Galnt3, Gata1, Gatm, Gcnt1, Gdap2, Gemin5,
Gh, Ghrhr, Gimap5, Gipc3, Gls2, Gna11, Gnl1, Golph3, Golt1a, Gp1ba, Gp1bb, Gp2, Gp9, Gpr146, Gpr17, Gpsm2, Grin1, Grin2b, Grm7, Grn, Grp, Gsk3a, Gt(ROSA)26Sor, Gtf2e2, Gtf2ird1,
Hba-a1, Hba-x, Hbs1l, Hcfc2, Herc1, Herc6, Hexb, Hipk3, Hmgb1, Hnrnph1, Hprt1, Hps1, Hps3, Hps4, Hps5, Hs3st3a1, Hsf2bp, Hyal2, Id1, Id3, Ier5l, Ifi205, Ifng, Igf2bp3, Ikzf3,
Il18rap, Il6st, Inpp5d, Irag1, Ireb2, Irf8, Irgm1, Itga2b, Itgal, Itgb2, Jade3, Jak1, Jak2, Jmjd6, Kcne2, Kcnip4, Kcnj10, Kctd1, Kctd2, Kdm1a, Kiss1r, Kit, Klf7, Klhl42, Klhl5,
Kmt2a, Kmt2e, Knstrn, Kpna1, Kras, Kxd1, Lair1, Lamc3, Larp1, Larp4b, Lca5l, Lcn2, Lcp1, Lepr, Lhcgr, Lif, Limd1, Lin54, Lmo2, Lpin2, Lratd2, Lrrk1, Ltn1, Ly6a, Ly6g6d,
Lyl1, Lyn, Lyst, Mafg, Magix, Man2a1, Marchf6, Mdm4, Mecom, Meis1, Mettl23, Mfap2, Mfsd1, Mgll, Micu1, Mir142, Mir146, Mllt3, Mllt6, Mmaa, Mmp13, Mpig6b, Mpl, Mpv17, Mpz,
Msi2, Msn, Mta1, Mtmr1, Mtmr2, Mtus1, Muc6, Mxra7, Myb, Mybbp1a, Myh9, Mysm1, Nbeal2, Ncf2, Ncoa3, Nfe2, Nfe2l2, Nhp2, Nlrp3, Nosip, Npepps, Npm1, Nqo2, Nsg1, Nsun5,
Ntn4, Nucb1, Nudt19, Ociad1, Ofcc1, Oprl1, Or2l13b, Orai1, Osm, Osmr, Ovol1, Oxr1, Pacsin2, Paip1, Paox, Parp12, Pbrm1, Pcbp2, Pde10a, Pdgfb, Pdgfrb, Pdia6, Pdlim1, Pdlim7, Pdss2,
Pdyn, Pdzd8, Peak1, Peds1, Pes1, Pf4, Pgm3, Phf20l1, Phldb1, Pik3c2a, Pik3cg, Pink1, Pitx3, Pla2g2f, Plcz1, Pld1, Pld3, Pld4, Plek, Plpp6, Polb, Pole4, Polr3a, Polr3d, Postn,
Ppargc1a, Ppia, Ppil6, Ppp2r2b, Ppp3cc, Ppp4r1, Prf1, Prkaa2, Prkab1, Prkab2, Prkdc, Procr, Pros1, Psph, Ptgs2, Ptp4a2, Ptprs, Pttg1, Pum2, Pwwp3a, Rab23, Rab27a, Rab27b, Rab3gap2, Rabggta,
Rad50, Rad54l2, Ralgps1, Ranbp10, Rapgef4, Rasa1, Rasa3, Rasgrp3, Rasgrp4, Rc3h1, Rest, Rgs18, Rgs9, Rhof, Rhpn1, Rit1, Rnaseh2a, Rnf114, Rnf168, Rnf4, Rpl27a, Rpl5, Rrm2b, Rtbdn, Rtn4,
Rtp4, Runx1, Rwdd1, Rxfp4, Rxylt1, S1pr4, Samd9l, Scarb2, Scn4a, Sdc4, Sdr9c7, Selenok, Septin5, Serpinb2, Setdb2, Sf3b1, Sfxn1, Sgms1, Sgsh, Sh2b3, Shmt1, Sidt2, Sik3, Sirpa, Ska2,
Slc19a2, Slc22a7, Slc24a3, Slc29a3, Slc35d3, Slc38a10, Slc46a3, Slc4a1, Slc7a11, Slfn14, Slx4, Smap1, Smc5, Smc6, Snai2, Snca, Snrnp40, Snx14, Socs1, Son, Spsb2, Srcap, Srsf9, Ssc5d, St3gal4,
Stard10, Steap3, Stim1, Stk10, Stk26, Stk33, Stra6l, Strbp, Stx11, Sun5, Susd6, Suz12, Svil, Syncrip, Syngr2, Sytl1, Tagln2, Tardbp, Tbc1d22a, Tceal9, Tcf25, Tcf7l2, Tent5a, Tent5c, Tet2,
Thap11, Thbs2, Thop1, Thpo, Tial1, Tlk1, Tlr7, Tm6sf2, Tmem127, Tmem163, Tmem212, Tmem240, Tmem62, Tnip1, Tnks, Tom1l2, Tomt, Tox2, Tpm4, Tpmt, Tpo, Trabd2b, Trap1, Trappc10, Trappc2l,
Trappc9, Trdmt1, Treml1, Trex1, Trim9, Trmt2a, Trp53, Trp73, Trpm7, Trub1, Tspan33, Ttc39b, Ttc7, Tuba4a, Tubb1, Tut4, Twsg1, Tyk2, Ube2d1, Uchl1, Uchl4, Unc13d, Unc93b1, Uqcrq, Urah,
Usp15, Usp16, Usp18, Usp30, Usp32, Usp33, Usp38, Usp42, Vaultrc5, Vwf, Wac, Was, Wdr1, Xrcc5, Yod1, Ywhab, Zc3h12a, Zcchc17, Zdhhc23, Zdhhc5, Zfand2b, Zfand3, Zfp219, Zfp36, Zfp36l2,
Zfp385a, Zfp462, Zfp532, Zfp574, Zfp637, Zfp689, Zfp760, Zfp787, Zfp804a, Zfpm1, Zkscan17, Zmynd12, Zranb1, Zscan10, Zswim1
